Cell type: Myeloid cells, Skeletal muscle
Species: Homo sapiens
Database: singleCellBase
Papers: Single-cell transcriptional profiles in human skeletal muscle
Tissue: Skeletal muscle

Markers, PMID 31937892 (3):
AIF1, LYZ, S100A8
